Organism: Mus musculus
Source: Alliance of Genome Resources disease annotations
Evidence codes: IEA electronic annotation; TAS traceable author statement

Associated genes (1):
- Spg21 (SPG21, maspardin): implicated, TAS (Spg21<tm1Mchan>) PMID:20661613 | implicated via orthology, IEA based on SPG21 (Hsa)

Disease: MAST syndrome
A hereditary spastic paraplegia associated with dementia.
Identifier: DOID:0060245
Synonyms: autosomal recessive spastic paraplegia 21; autosomal recessive spastic paraplegia type 21; hereditary spastic paraplegia 21; SPG21
Parent terms: is a dementia; is a syndrome; is a hereditary spastic paraplegia
